SK-N-FI
Homo sapiens, Harmonizome dataset Sanger Dependency Map Cancer Cell Line Proteomics

cell line derived from Neuroblastoma Metastasis (Cell Model Passports, SIDM01099)

Link: https://cellmodelpassports.sanger.ac.uk/passports/SIDM01099
Set type: cell line
Association: gene-cell line associations by differential expression of genes across cell lines
Measurement: protein expression by mass spectrometry

Higher abundance (97):
- DNM1P26 (dynamin 1 pseudogene 26)
- LRRC47 (leucine rich repeat containing 47)
- HNRNPDL (heterogeneous nuclear ribonucleoprotein D like)
- ATP7A (ATPase copper transporting alpha)
- STX2 (syntaxin 2)
- NPY (neuropeptide Y)
- QDPR (quinoid dihydropteridine reductase)
- PRPF38A (pre-mRNA processing factor 38A)
- KCTD12 (potassium channel tetramerization domain containing 12)
- NHSL3 (NHS like 3)
- KANK1 (KN motif and ankyrin repeat domains 1)
- CLN5 (CLN5 lysosomal BMP synthase)
- STOM (stomatin)
- EPB41L5 (erythrocyte membrane protein band 4.1 like 5)
- TFCP2 (transcription factor CP2)
- RBMXL1 (RBMX like 1)
- PGAM5 (PGAM family member 5, mitochondrial serine/threonine protein phosphatase)
- AFG2B (AAA ATPase AFG2B)
- MMP15 (matrix metallopeptidase 15)
- ANO6 (anoctamin 6)
- PDLIM5 (PDZ and LIM domain 5)
- PPP2R5E (protein phosphatase 2 regulatory subunit B'epsilon)
- GAP43 (growth associated protein 43)
- DCLK1 (doublecortin like kinase 1)
- VPS11 (VPS11 core subunit of CORVET and HOPS complexes)
- PYGL (glycogen phosphorylase L)
- SUCLA2 (succinate-CoA ligase ADP-forming subunit beta)
- ATXN2 (ataxin 2)
- SMUG1 (single-strand-selective monofunctional uracil-DNA glycosylase 1)
- GDAP2 (ganglioside induced differentiation associated protein 2)
- SUGP2 (SURP and G-patch domain containing 2)
- DGKE (diacylglycerol kinase epsilon)
- ENTPD3 (ectonucleoside triphosphate diphosphohydrolase 3)
- TP53I3 (tumor protein p53 inducible protein 3)
- AARS2 (alanyl-tRNA synthetase 2, mitochondrial)
- AIDA (axin interactor, dorsalization associated)
- KIF13B (kinesin family member 13B)
- AKAP12 (A-kinase anchoring protein 12)
- SYNM (synemin)
- MTFR1L (mitochondrial fission regulator 1 like)
- LRRC57 (leucine rich repeat containing 57)
- CNTFR (ciliary neurotrophic factor receptor)
- GNG2 (G protein subunit gamma 2)
- C2CD2L (C2CD2 like)
- MAOA (monoamine oxidase A)
- CD9 (CD9 molecule)
- CCDC47 (coiled-coil domain containing 47)
- ERP29 (endoplasmic reticulum protein 29)
- CRK (CRK proto-oncogene, adaptor protein)
- VPS33A (VPS33A core subunit of CORVET and HOPS complexes)
- MYEF2 (myelin expression factor 2)
- DNM1L (dynamin 1L)
- PLXNA2 (plexin A2)
- CDK5 (cyclin dependent kinase 5)
- ZYX (zyxin)
- M6PR (mannose-6-phosphate receptor, cation dependent)
- LDAH (lipid droplet associated hydrolase)
- MAGEA4 (MAGE family member A4)
- IGHMBP2 (immunoglobulin mu DNA binding protein 2)
- RNMT (RNA guanine-7 methyltransferase)
- MED4 (mediator complex subunit 4)
- EML4 (EMAP like 4)
- SLAIN2 (SLAIN family member 2)
- FNDC3A (fibronectin type III domain containing 3A)
- HACD3 (3-hydroxyacyl-CoA dehydratase 3)
- FAM174A (family with sequence similarity 174 member A)
- AIRIM (AFG2 interacting ribosome maturation factor)
- ITGA1 (integrin subunit alpha 1)
- GNB1 (G protein subunit beta 1)
- NACAD (NAC alpha domain containing)
- CADM1 (cell adhesion molecule 1)
- GPR50 (G protein-coupled receptor 50)
- SNX4 (sorting nexin 4)
- VAT1L (vesicle amine transport 1 like)
- SCG2 (secretogranin II)
- AKAP13 (A-kinase anchoring protein 13)
- OXLD1 (oxidoreductase like domain containing 1)
- TSPYL5 (TSPY like 5)
- DIABLO (diablo IAP-binding mitochondrial protein)
- TMT1A (thiol methyltransferase 1A)
- TP53BP1 (tumor protein p53 binding protein 1)
- LOC105374608 (uncharacterized LOC105374608)
- GAL (galanin and GMAP prepropeptide)
- SSH3 (slingshot protein phosphatase 3)
- EDC3 (enhancer of mRNA decapping 3)
- SH3PXD2A (SH3 and PX domains 2A)
- TXNDC12 (thioredoxin domain containing 12)
- TPM2 (tropomyosin 2)
- TLN2 (talin 2)
- PRPH (peripherin)
- KIF21A (kinesin family member 21A)
- H1-1 (H1.1 linker histone, cluster member)
- SLTM (SAFB like transcription modulator)
- MPP2 (MAGUK p55 scaffold protein 2)
- ARHGAP26 (Rho GTPase activating protein 26)
- COL1A2 (collagen type I alpha 2 chain)
- SYN2 (synapsin II)

Lower abundance (96):
ADGRE5, ALDH16A1, ALDH1L2, ANKHD1, AP1S2, ASF1B, ASPA, BCL7C, CHMP4A, CNN2, COQ3, CUTC, DAXX, DCDC2, DDX43, DERL2, DNM3, ECI1, EIF2D, FAM117B, FH, FMN1, FMN2, FOXJ3, HADH,
HCCS, HLA-C, HLTF, HM13, ICMT, IGSF1, INF2, IRF6, KIR2DS3, KRT8, LOC101928860, LRCH4, MSI1, MSRA, MZT2B, NANS, NBN, NCKAP1, NFKB1, NOTCH3, NPM1, NPR2, NUF2, OCLN, PAPOLA,
PARP4, PBX3, PCID2, PCIF1, PGP, PGPEP1, PLSCR3, PLXNA1, POMP, PPA2, PPFIA1, PPFIA2, PPP1R3D, PRNP, PSMB9, PSMG3, RAB11FIP5, RALGAPA1, RFXAP, ROMO1, RRAS2, SBF1, SCD5, SEMA3C, SIRT1,
SRR, SSX8P, STEAP3, STK10, SUCLG2, SVIL, TACC1, TANC1, TAP1, TAP2, TG, THOC3, TMEM68, TRIM28, TSLIG1, USE1, XPO6, YOD1, ZBTB7B, ZNF121, ZNF593
